Calomys laucha: curated Gene Ontology annotations
Source: UniProt-GOA
Evidence codes: ISS sequence or structural similarity

NADH dehydrogenase (ubiquinone) activity (molecular function, GO:0008137)
- MT-ND4L (NADH-ubiquinone oxidoreductase chain 4L): enables, ISS

mitochondrial inner membrane (cellular component, GO:0005743)
- MT-ND4L: located in, ISS

respiratory chain complex I (cellular component, GO:0045271)
- MT-ND4L: part of, ISS
